Gene list: postsynaptic specialization, intracellular component
Species: Homo sapiens
Database: Harmonizome dataset SynGO Synaptic Gene Annotations
Set type: biological term
Association: gene-biological terms associations from curated gene annotations
Measurement: association by literature curation

Genes (11):
- AKAP1 (A-kinase anchoring protein 1)
- GABARAP (GABA type A receptor-associated protein)
- GPHN (gephyrin)
- LCK (LCK proto-oncogene, Src family tyrosine kinase)
- LYN (LYN proto-oncogene, Src family tyrosine kinase)
- NOS1 (nitric oxide synthase 1)
- NSF (N-ethylmaleimide sensitive factor, vesicle fusing ATPase)
- SIPA1L3 (signal induced proliferation associated 1 like 3)
- SRC (SRC proto-oncogene, non-receptor tyrosine kinase)
- YES1 (YES proto-oncogene 1, Src family tyrosine kinase)
- ZDHHC5 (zDHHC palmitoyltransferase 5)
